Organism: Homo sapiens
Source: CellMarker 2.0
Tissue: Lung
Condition: Lung Adenocarcinoma

Marker genes (1):
- SFTPA1 (surfactant protein A1): experiment (PMID 33571124)

Cell type: Alveolar type II (ATII) cell, Lung, Lung Adenocarcinoma
Cell Ontology: CL:0002063
Papers: Decoding the multicellular ecosystem of lung adenocarcinoma manifested as pulmonary subsolid nodules by single-cell RNA sequencing. Science advances 2021 (PMID 33571124)
